Nac iModulon
Escherichia coli K-12 MG1655, iModulonDB, dataset precise278

Regulator: Nac
Function: Nitrogen starvation response
Category: Stress Response
Overlap with the known regulon: precision 86%, recall 6%
Method: independent component analysis of an RNA expression compendium
Expression variance explained: 0.05%

Member genes:
- codB (b0336): cytosine transporter [Nucleotide transport and metabolism]
- cynR (b0338): DNA-binding transcriptional dual regulator CynR [Transcription]
- ybeQ (b0644): Sel1 repeat-containing protein YbeQ
- ompF (b0929): outer membrane porin F [Cell wall/membrane/envelope biogenesis]
- abgR (b1339): putative LysR-type DNA-binding transcriptional regulator AbgR [Transcription]
- feaR (b1384): DNA-binding transcriptional activator FeaR [Transcription]
- ydcS (b1440): putative ABC transporter periplasmic binding protein/polyhydroxybutyrate synthase [Inorganic ion transport and metabolism]
- ydcT (b1441): putative ABC transporter ATP-binding protein YdcT [Inorganic ion transport and metabolism]
- ydcU (b1442): putative ABC transporter membrane subunit YdcU [Inorganic ion transport and metabolism]
- ydcV (b1443): putative ABC transporter membrane subunit YdcV [Inorganic ion transport and metabolism]
- patD (b1444): gamma-aminobutyraldehyde dehydrogenase [Energy production and conversion]
- yedL (b1932): putative acetyltransferase YedL [Transcription]
- shiA (b1981): shikimate:H(+) symporter [Inorganic ion transport and metabolism]
- nac (b1988): DNA-binding transcriptional dual regulator Nac [Transcription]
- gabD (b2661): NADP(+)-dependent succinate-semialdehyde dehydrogenase [Energy production and conversion]
- gabT (b2662): 4-aminobutyrate aminotransferase GabT [Amino acid transport and metabolism]
- gabP (b2663): 4-aminobutyrate:H(+) symporter [Amino acid transport and metabolism]
- glaR (b2664): DNA-binding transcriptional repressor CsiR [Transcription]
- guaD (b2883): guanine deaminase [Nucleotide transport and metabolism]
- serA (b2913): phosphoglycerate dehydrogenase [Amino acid transport and metabolism]
- ygiL (b3043): putative fimbrial protein YgiL [Cell motility]
- gltB (b3212): glutamate synthase subunit GltB [Amino acid transport and metabolism]
- gltD (b3213): glutamate synthase subunit GltD [Energy production and conversion]
- nanA (b3225): N-acetylneuraminate lyase [Coenzyme transport and metabolism]
- gspC (b3324): Type II secretion system protein GspC [Intracellular trafficking, secretion, and vesicular transport]
- gspE (b3326): Type II secretion system protein GspE [Cell motility]
- yrhB (b3446): putative heat shock chaperone [Function unknown]
- yhjE (b3523): putative transporter YhjE [Inorganic ion transport and metabolism]
- dppF (b3540): dipeptide ABC transporter ATP binding subunit DppF [Inorganic ion transport and metabolism]
- dppD (b3541): dipeptide ABC transporter ATP binding subunit DppD [Amino acid transport and metabolism]
- dppB (b3543): dipeptide ABC transporter membrane subunit DppB [Amino acid transport and metabolism]
- dppA (b3544): dipeptide ABC transporter periplasmic binding protein [Amino acid transport and metabolism]
- yieE (b3712): putative phosphopantetheinyl transferase [Coenzyme transport and metabolism]
- asnA (b3744): asparagine synthetase A [Nucleotide transport and metabolism]
- cycA (b4208): serine/alanine/glycine/cycloserine:H(+)symporter [Amino acid transport and metabolism]
- ghxQ (b4464): guanine/hypoxanthine transporter GhxQ [Function unknown]
- yrdE_2 (b4646_2)
